cation binding
Dictyostelium discoideum, Gene Ontology annotations

Binding to a cation, a charged atom or group of atoms with a net positive charge.

Identifier: GO:0043169
Parent terms: is a ion binding
Child terms with annotated genes: AMP binding (4); thiamine binding (1); thiamine pyrophosphate binding (5); phosphatidylcholine binding (8); metal ion binding (718); L-leucine binding (1); S-adenosyl-L-methionine binding (3)
Aspect: molecular function
Further genes annotated only to more specific terms: 731
Evidence codes: IEA electronic annotation

Genes annotated directly: enables, IEA (9):
- DDB_G0284243 (protein phosphatase 2C-related protein)
- DDB_G0270176 (leucine-rich repeat-containing protein)
- spnA (protein serine/threonine phosphatase)
- DDB_G0282105 (protein phosphatase 2C)
- DDB_G0283919 (protein phosphatase 2C-related protein)
- glgB (1,4-alpha-glucan branching enzyme)
- DDB_G0278499 (protein phosphatase 2C)
- DDB_G0290075 (protein phosphatase 2C)
- DDB_G0274153 (protein phosphatase 2C)
